Gene set: Neck muscle weakness
Species: Homo sapiens
Database: Enrichr library DisGeNET
Set type: genes associated with a disease
Resource: https://www.disgenet.org

Genes (26):
CHRND CHRNA1 SLC5A7 MTM1 MYH7 MUSK GFPT1 TMEM43 MYH2 PABPN1 TPM2 SLC52A2 PYROXD1 CFL2 DES SYNE1 TGM6 SLC52A3 SLC22A5 LMNA CHRNE CRYAB TRIP4 ACTA1 SELENON
TPM3
